# negative regulation of macrophage activation

Organism: Gallus gallus
Source: Gene Ontology annotations
Aspect: biological process
Evidence codes: IEA electronic annotation

Any process that stops, prevents, or reduces the frequency, rate or extent of macrophage activation.

Genes annotated directly: involved in, IEA (7):
- A0A8V0YZH6
- LRFN5 (leucine rich repeat and fibronectin type III domain containing 5)
- CD200L (CD200 molecule-like)
- LOC770026 (OX-2 membrane glycoprotein-like)
- FAM76B (family with sequence similarity 76 member B)
- CD200 (CD200 molecule)
- NR1H3 (nuclear receptor subfamily 1 group H member 3)

Further genes annotated to more specific terms (3):
- CST7 (cystatin F)
- NR1D1 (nuclear receptor subfamily 1 group D member 1)
- SYT11 (synaptotagmin 11)

Identifier: GO:0043031
Synonyms: down regulation of macrophage activation; down-regulation of macrophage activation; downregulation of macrophage activation; negative regulation of macrophage polarization
Parent terms: is a negative regulation of leukocyte activation; is a regulation of macrophage activation
Regulates: negatively regulates macrophage activation
Child terms with annotated genes: negative regulation of microglial cell activation (3)
